Oxygen-dependent proline hydroxylation of Hypoxia-inducible Factor Alpha
Rattus norvegicus, Reactome, Enrichment Map gene sets

Identifier: 10185877
Note: members projected from human orthologs

Genes (53):
- Limd1 (LIM domain containing 1)
- Epas1 (endothelial PAS domain protein 1)
- Psmd2 (proteasome 26S subunit ubiquitin receptor, non-ATPase 2)
- Psmc2 (proteasome 26S subunit, ATPase 2)
- Psmb3 (proteasome 20S subunit beta 3)
- Psmd11 (proteasome 26S subunit, non-ATPase 11)
- Psma3 (proteasome 20S subunit alpha 3)
- Psmc6 (proteasome 26S subunit, ATPase 6)
- Psmb7 (proteasome 20S subunit beta 7)
- Psmc4 (proteasome 26S subunit, ATPase 4)
- Wtip (WT1 interacting protein)
- Rps27a (ribosomal protein S27a)
- Psma6 (proteasome 20S subunit alpha 6)
- Hif3a (hypoxia inducible factor 3 subunit alpha)
- Psmd12 (proteasome 26S subunit, non-ATPase 12)
- Adrm1 (ADRM1 26S proteasome ubiquitin receptor)
- Ube2d3 (ubiquitin-conjugating enzyme E2D 3)
- Ube2d1 (ubiquitin-conjugating enzyme E2D 1)
- Psmc5 (proteasome 26S subunit, ATPase 5)
- Elob (elongin B)
- Ubb (ubiquitin B)
- Vhl (von Hippel-Lindau tumor suppressor)
- Rbx1 (ring-box 1)
- Psmb6l1 (proteasome 20S subunit beta 6 like 1)
- Psmb2 (proteasome 20S subunit beta 2)
- Psmd7 (proteasome 26S subunit, non-ATPase 7)
- Ubbl1 (ubiquitin B like 1)
- Psmd13 (proteasome 26S subunit, non-ATPase 13)
- Psmb5 (proteasome 20S subunit beta 5)
- Cul2 (cullin 2)
- Psma4 (proteasome 20S subunit alpha 4)
- Psmc3 (proteasome 26S subunit, ATPase 3)
- Psmd14 (proteasome 26S subunit, non-ATPase 14)
- Psmc1 (proteasome 26S subunit, ATPase 1)
- Egln1 (egl-9 family hypoxia-inducible factor 1)
- Psmb4 (proteasome 20S subunit beta 4)
- Ubc (ubiquitin C)
- Ube2d2 (ubiquitin-conjugating enzyme E2D 2)
- Psmd6 (proteasome 26S subunit, non-ATPase 6)
- Psmd3 (proteasome 26S subunit, non-ATPase 3)
- Egln2 (egl-9 family hypoxia-inducible factor 2)
- Hif1a (hypoxia inducible factor 1 subunit alpha)
- Psmd1 (proteasome 26S subunit, non-ATPase 1)
- Egln3 (egl-9 family hypoxia-inducible factor 3)
- Psma7 (proteasome 20S subunit alpha 7)
- Psmd8 (proteasome 26S subunit, non-ATPase 8)
- Eloc (elongin C)
- Psma2 (proteasome 20S subunit alpha 2)
- Psma1 (proteasome 20S subunit alpha 1)
- Ajuba (ajuba LIM protein)
- Psmb6 (proteasome 20S subunit beta 6)
- Psmb1 (proteasome 20S subunit beta 1)
- Psma5 (proteasome 20S subunit alpha 5)
